Organism: Homo sapiens
Source: DoRothEA, low-confidence levels D and E
Confidence scale: A (highest, curated) to E (lowest, predicted from motifs or co-expression)

Confidence E, positive mode of regulation (81):
- ZNF766 (zinc finger protein 766)
- KCTD6 (potassium channel tetramerization domain containing 6)
- ZNF133 (zinc finger protein 133)
- ZNF75A (zinc finger protein 75A)
- KANSL3 (KAT8 regulatory NSL complex subunit 3)
- ZNF549 (zinc finger protein 549)
- ZNF383 (zinc finger protein 383)
- MRPL38 (mitochondrial ribosomal protein L38)
- ZNF225 (zinc finger protein 225)
- SPIN2A (spindlin family member 2A)
- ZNF302 (zinc finger protein 302)
- ZNF18 (zinc finger protein 18)
- ZNF226 (zinc finger protein 226)
- TMEM178A (transmembrane protein 178A)
- CYP51A1 (cytochrome P450 family 51 subfamily A member 1)
- PHF12 (PHD finger protein 12)
- FNBP4 (formin binding protein 4)
- CLK4 (CDC like kinase 4)
- ZNF7 (zinc finger protein 7)
- ZNF547 (zinc finger protein 547)
- ZCCHC8 (zinc finger CCHC-type containing 8)
- ZSCAN9 (zinc finger and SCAN domain containing 9)
- C1orf52 (chromosome 1 open reading frame 52)
- ZNF525 (zinc finger protein 525)
- ZNF529 (zinc finger protein 529)
- HARS2 (histidyl-tRNA synthetase 2, mitochondrial)
- RWDD3 (RWD domain containing 3)
- ZNF512 (zinc finger protein 512)
- ZNF461 (zinc finger protein 461)
- HNRNPA1L2 (heterogeneous nuclear ribonucleoprotein A1 like 2)
- CDKN2A (cyclin dependent kinase inhibitor 2A)
- PRPF39 (pre-mRNA processing factor 39)
- PRKRIP1 (PRKR interacting protein 1)
- ANKRD49 (ankyrin repeat domain 49)
- ZNF234 (zinc finger protein 234)
- ZNF211 (zinc finger protein 211)
- TAF11 (TATA-box binding protein associated factor 11)
- ZNF776 (zinc finger protein 776)
- ZNF528 (zinc finger protein 528)
- COA5 (cytochrome c oxidase assembly factor 5)
- ZNF84 (zinc finger protein 84)
- ZNF227 (zinc finger protein 227)
- ZNF17 (zinc finger protein 17)
- HAUS3 (HAUS augmin like complex subunit 3)
- ZNF251 (zinc finger protein 251)
- RBM5 (RNA binding motif protein 5)
- ZNF354B (zinc finger protein 354B)
- ERCC5 (ERCC excision repair 5, endonuclease)
- ZNF286A (zinc finger protein 286A)
- TRA2A (transformer 2 alpha homolog)
- IFT20 (intraflagellar transport 20)
- CEP95 (centrosomal protein 95)
- LRIG2 (leucine rich repeats and immunoglobulin like domains 2)
- VN1R1 (vomeronasal 1 receptor 1)
- ZNF550 (zinc finger protein 550)
- ZNF350 (zinc finger protein 350)
- LIPT1 (lipoyltransferase 1)
- TIGD1 (tigger transposable element derived 1)
- ZNF182 (zinc finger protein 182)
- ZNF224 (zinc finger protein 224)
- ARMCX2 (armadillo repeat containing X-linked 2)
- WDR75 (WD repeat domain 75)
- ZNF134 (zinc finger protein 134)
- AKAP8L (A-kinase anchoring protein 8 like)
- ZNF175 (zinc finger protein 175)
- ZNF606 (zinc finger protein 606)
- ZNF671 (zinc finger protein 671)
- IST1 (IST1 factor associated with ESCRT-III)
- ZNF222 (zinc finger protein 222)
- ZBED5 (zinc finger BED-type containing 5)
- ZNF263 (zinc finger protein 263)
- ZNF540 (zinc finger protein 540)
- ZNF230 (zinc finger protein 230)
- ZNF418 (zinc finger protein 418)
- ZNF256 (zinc finger protein 256)
- ZNF530 (zinc finger protein 530)
- DCUN1D2 (defective in cullin neddylation 1 domain containing 2)
- RP9 (RP9 pre-mRNA splicing factor)
- ZNF875 (zinc finger protein 875)
- PRR3 (proline rich 3)
- ZNF773 (zinc finger protein 773)

Transcription factor: ZNF419 (zinc finger protein 419)
